# Hoxb13 (homeobox B13)

Organism: Mus musculus
Source: ChIP-Atlas target genes
Method: ChIP-seq peaks within 1 kb of the transcription start site, averaged over public experiments; at most 1,000 genes are listed

Genes ranked by mean peak score (1000):
Stx16 Slc44a1 Oasl1 Frg2f1 Foxj3 Stag1 Cenpu Upp2 Acvr1 Cdyl Marveld1 Usp7 Ddr1 Asmt Sspn Smad7 Pde6d Cops7b Dcaf10 Amdhd2 Alcam Cd34 Stx6 Wdfy3 Ywhab
Tfeb Csnk1d Kat6a Caprin1 Ddhd2 Ago2 Usp19 Polr2a Rps7 Rap1gap2 Dapk3 Hbegf Skil Polg2 Bacc1 Hmgcs1 Tssc4 Spcs3 Bmal1 Zfp395 Arid4a Klhl15 Clcn5 Flad1 Ube2z
Ska2 Prr11 Cobll1 Six5 Sp2 Plcg1 Ldb1 Stau2 Epn1 Tomm40 Dapk1 Cdk9 Rpl13 Rps3a1 Dusp3 Camta1 Zcchc2 Tom1 G3bp1 Khsrp Pofut4 Pigf Cript Trappc4 Rps25
Mapk7 Rassf8 Inpp1 Akap8 Brpf1 Polg Rab5b Rfx1 Cic Mgat1 Zfp574 Ubald2 Trim45 Tmtc4 Qki Pogz Nr1d2 Mis12 Derl2 Bnip3 Rrp36 Rnps1 E2f3 Rab40c Ap2a1
Kmt5c Hnrnpc Sh3gl1 Ddx39b Slc9a5 Fhod1 Tom1l2 Drc3 Arf4 Cnot3 Zfp341 Cnot1 Rpl27 Klf3 Wbp1 Map3k3 Kcnn2 Dcun1d4 Kdm4c Tepsin Ndufaf8 Kdm4b Osbp Fam193b Tsnax
Paip2b Evi5l Dolpp1 Ankhd1 Rora Lrch4 Tfg Plcb1 Slc25a30 Lsm14b Zbtb5 Srgap2 Fam72a Ndst2 Prkag1 Usp1 Eif2ak3 Arrdc4 Pin1 Sertad2 Abhd2 Calm3 Plag1 Polk Cert1
Trappc9 Ubxn6 Hdgfl2 Picalm Glrx5 Sharpin Maf1 Impdh2 Ankrd54 Hsd17b12 Ssbp2 Cadm4 Dyrk1a Kif1b Jpt2 Atp5f1e Zfp963 Rpl15 Nkiras1 Mospd3 Scamp3 Mon1b Kctd5 Serpinh1 Setd3
Katnb1 Ccnk Serp1 Sap130 Fbh1 Eif2a Ankrd16 Rps8 Mpp7 Lcorl Bcl2l11 Prkaca Dmxl2 Zc3h10 Rnf5 Qtgal Ptma Pcdh18 Gm3636 Dnpep Rps6 Tet3 Mier3 Gatad2a Tet2
Sp1 Snd1 Sptlc2 Sirt7 Irf2 Rab8a Gsk3b Timp2 Cbfb H4f16 P4ha1 Zfp869 Serf2 Rogdi Prkar2b Ppm1b Hps5 Gtf2h1 Jade1 Rpl31 Mtmr4 Zfp143 Numbl Maz Arid1a
Usf3 Cdkn2d Slc39a3 Pwwp2a Mxd1 Rpl17 Snrpb Nudt2 Kif24 Caml Hip1 Hbp1 Kpnb1 Ift27 Stip1 Sbk1 Srr Smg6 Kctd9 Cdca2 Rbm15 Cuta Mxd4 Ripk2 Nol7
Gphn Cct4 Atp5f1b Fem1b Spata31e2 Arhgap21 Mtrf1l Rpl8 Hspa2 Scrib Chmp2a Asf1a Pja2 Nras P4hb Gm3739 Cyld Ppp2r2a Anks6 Cavin1 Ap3m2 Samd1 Rps14 Tbc1d10b Mylpf
Cyth2 Gm3667 Sarnp Ormdl2 Kat6b Eif4g3 Mpzl1 Cpeb2 Rpl11 Ypel5 Ttbk2 Mrm1 Hk1 Nfyc Swsap1 Tcf7l2 Klf7 Ddx50 Tbccd1 Dnajb11 Uckl1 Ttc41 Hsp90b1 Fosl2 Xpo1
Fam76b Cep57 Grk6 Pabpn1 Adra1b Ubtd1 Mms19 Samd4b Gmfg Fam174c Sel1l Tmem218 Tatdn2 Thsd1 Sphk2 Rps6ka2 Rpl18 Nr2c2 Mex3c Bsdc1 Nlk Bmf Arrdc2 Eif3d Kmt2a
Atp5mc1 Mlh1 Epm2aip1 Rrbp1 Hccs Gm15246 Gbf1 Pygo2 Pradc1 Cct7 Bsg Tmem87b Mbd3 Ankrd11 Urgcp Kank2 Fez2 Ubn2 Zfyve21 Xrcc3 Vkorc1l1 Rbm20 Eci1 Jak3 Tm2d2
Adam9 Aarsd1 Tcf12 Rnf14 Kctd7 Rpl26 Leprot Zfp219 Phf20 Cyth1 Tubb4b Cwc22 Nap1l4 Spryd3 Etfdh 4930579G24Rik Tmem179b Phf14 Coxfa4 Pcx Gpx1 Cltc Arhgef10 Nfib Smc6
Gen1 Arhgap35 Sertad1 Leng1 Zfp654 Map4 Cggbp1 Zfp335 Mvk Mmab Hdac7 Rab11b Elmo2 Cttnbp2nl Pknox1 Stk11 Pgrmc2 Asf1b Rdh14 Hjurp A730008H23Rik D2hgdh Tecr Rpl32 Nubp1
Cep68 Vamp4 Arf2 Ddx5 Cep95 Kdm4a Dcaf11 Agl Ube2c Pmf1 Lrrc42 Ift25 Hspa8 Szrd1 Nherf1 Rps10 Rgl2 Lin52 Aldh6a1 Gadd45a Dcbld2 Tbl2 Mapk6 Ganab Dgcr8
Tead3 Mphosph9 Mtrfr Stt3a Opa3 Nfatc2ip Spag7 Zfp628 Tef Pwwp3a H2az2 Ncoa2 Atf7 Ptgr3 Tshz1 Ten1 Oard1 Nfya Acox1 Dact3 Ggnbp2 Dipk2a Bcl10 Usp28 Mettl25
Ccdc59 Spsb3 Nubp2 Traf2 Rpl7a Med22 Agtpbp1 Rps15a Far1 Crtc1 Adss Topors Tzmp1 Csnk1g2 Fnip2 Eid1 Pdf Naa38 Get4 Cyb5d1 H1f2 Esrra Tada1 Dcaf7 Ibtk
Borcs7 Stat3 Snx14 Pitrm1 Ensa Cdk5r1 Gm3005 Ube2i Seh1l Pkd1 Dnajb1 Zc3h4 Usp22 Rpl23 Ywhaq Kansl2 Prkci Canx Rmp64 H2bc6 H1f4 Tnrc6b Brpf3 Ngdn Wipi1
Rps15 Mtg2 Egln2 Tmem65 Map3k14 Slc39a7 Rxrb Edem1 Actl6a Higd1a Fdft1 Armc1 Cox18 Hnrnpdl Ano6 Retreg2 Dazap1 Cnppd1 Tpmt Kif1c Kdm1b Inca1 Clcn4 Uvrag Rmi1
Hnrnpk Larp4b Pafah1b1 Tsga10 Usp32 Hint2 Ggct Dynll1 Bmp1 Slc25a28 Cnpy3 Phpt1 Mlec Ist1 Tex22 Nmt2 Zc3h6 Tmem60 Tex2 Phtf2 Gm33989 Casp8ap2 Shld2 Hinfp Glud1
Tusc2 Supt16 Ppp6r3 Vps52 Sema6d Rps18 Prmt5 Ogfod3 Myh14 Inpp5e Hexd Ccni 2010109A12Rik Tpst2 Gcat Dnm2 Casp9 Ralb Cdc25c Arl4a Lrp6 Creb3l2 Ccdc9 Slc12a6 Sin3a
Ddx59 Ccny Capn15 Msantd4 Gm3488 Ankrd37 Abtb1 Eif4a1 Chd8 Pdia4 Ncoa7 Hdac4 Tcerg1 Sec24b Hagh Fahd1 Adipor1 Cdc42ep1 Ubxn1 Sirt1 Sft2d3 Myh9 Lrig1 Dnai4 Setd5
Mier1 Dnajb12 Mapk8 Ddx41 Ccdc88a H3f3b Raly Pole4 Glce Agpat5 Adnp2 Sesn3 Limk1 Gls Cipc Zfp672 Pomp Nktr Herpud1 Txndc12 Rab4b Mpv17l2 Fbxl19 Btf3l4 Pigv
Myh10 Htra2 Zgrf1 Specc1l Larp7 Kdm3a Rps6ka5 Cdv3 Wwc2 Osbpl9 Zfp787 Sf3b3 Iba57 Cog4 Nck1 Nr3c1 Maco1 Tpcn1 Rap2a Drc10 Creld2 Alg12 Pgp Foxo6 Hnrnpl
Ccdc61 Ascc3 Zkscan6 Vps26c Pip4p1 Fbxw7 Cstf1 Aurka Zmym2 Vcp Ap2m1 Rpl37 Mtf2 Got1 Rpl35a Iqcg Cdkn2c Tmem223 Thap1 Prrc2a Trip4 Ctr9 Csnk1g1 Bmi1 Tgfb1
Tbcb Ppp3ca Polr2i Oxsm Ngly1 Gmeb2 Epha7 Cdc34 Cisd3 Pdik1l Tle5 Spred1 Ect2 Cisd2 Rpusd1 Inpp5a Epc1 Chtf18 Atox1 Arhgef12 Cnot8 Smim14 Ppp2r1a Mycbp Mesd
Acat2 Jmjd7 Atl3 Slain2 Eno1 Atg10 Armc5 Zfp696 Eps15 Hmgn1 Gm3411 Fem1c Fhip1b Acaa2 Zfp653 Rnf115 Rmnd5a Polr3c Hax1 Rccd1 Naa35 Echdc1 Anapc5 Tfcp2 Slc1a4
Pi4k2a Ddx20 Trabd2b Mapk14 Copz1 Rfwd3 Ezh2 Klhl25 Zfp687 Pxmp4 Laptm4a Cand1 Sh2d6 Itpr1 Ccnyl1 Rita1 Ddx54 Ddx39a Pak4 Lsm1 Haus1 H2az1 Dhrs13 Cmtm3 Bag4
Atp5f1a Zfp868 Tmpo Scaf8 Camk2d Lmln Usp36 Srm Bcl7b Rbm15b Hnrnpr Dcaf15 Ccdc124 Atg12 Ap3s1 Pcbp1 Mphosph8 Amotl2 Tead4 Sys1 Strn3 Snx17 Pdk2 Mef2a Hspa5
Eif2b4 Ccar1 Zfp809 Litaf Chtop Top2a Tmem260 Naa16 Ythdf3 Slc35e1 Sgo1 Ripor1 Gm3264 Ube2n Aebp2 Klhdc10 Klf10 Cd47 Anks3 Dnaaf8 Usf2 Sp4 Iws1 Adrm1 Add3
9430038I01Rik 2510009E07Rik Zfp865 Trim41 Gna11 Dop1b Alkbh7 Trip12 Ppm1k Fbxo36 Rpl24 Mageb3 Lcor Larp4 Ctdspl2 Avl9 Tcf3 Srsf7 Siva1 Pld2 Mob3a Izumo4 Exosc6 Cep120 Ttc9c
Tsc1 Kmt5b Hnrnpul2 Chd1l Wwox Ube2d3 Irak1bp1 Gorab Golga5 Elac2 Suco Emsy Crebrf Aph1b Ppp2r5e Ifngr1 Enoph1 Zdhhc17 Vdac2 Rbm4b Cdk5rap2 Arfgap2 Snrpd2 Rbx1 Rbm14
Rack1 Qpctl Gm21992 Fbxo5 Cetn3 Tmem250 Phax Kdm7a Gpd1l Aldh7a1 Zfp36l2 Shb Rragc Inpp5f Cnnm2 Ahcyl2 Tnrc6c Drc8 Dnajc10 Ap1m1 Akna Rgl1 Kdg4 Hes1 Herc2
Elk4 Dhrs7 Arpc5 Wwtr1 Msmo1 Itsn1 Flt1 Cryzl1 B3gnt9 Asb7 Man1c1 Rpa2 Ncdn Leng8 Chrac1 AU040320 Psmc4 Nr2c2ap Ndc80 Magi3 Hsph1 Gpn3 Gpatch8 Fam216a Eif5
Cops3 Cat Atxn7 Ascc1 Arpc5l Aph1c Anapc16 Eef1g Alkbh6 Yif1a Trmt2a Tasor Ranbp1 Phip Lbr Fryl Erc1 Sypl1 Sp3 Rufy1 Kansl1l Ctps1 Ctnnbip1 Sanbr Tmtc3
Rpl29 Ogdh Hemk2 Faap100 Cep290 Tnnt1 Tmem94 Pold1 Wdr53 Ttc32 Tbx2 Sun1 Ppp1r12b Mrpl45 Fbxo45 Carm1 Usp12 Tpp2 Srsf6 Snrpe Rab33b Ppp2ca Irs1 Fbxl3 Eif2ak2
Dnajb5 Ep400 Eif4e2 Cdk2ap2 Alad Peak1 Klf9 Hmg20a Donson Cyp51 Vcl Styx Ptpn12 Prpf39 Opn3 Lims1 Etf1 Endog Ddah2 Ubp1 Tob1 Slbp Npc2 Isca2 Hmg20b
Hacl1 Dtwd2 Btd Sned1 Pigw Myo19 Msl2 Gbe1 Crocc Colgalt1 Cblb Zbtb2 Yy1 Tmx2 Tiparp Med19 Fermt2 Grpel1 Cdk13 Sart3 Lrrc61 Iscu Dnajc13 Diablo Cuedc1
